GO term: evoked neurotransmitter secretion
Species: Canis lupus familiaris
Database: Gene Ontology annotations
Description: Neurotransmitter secretion that occurs in the presence of the action of a secretagogue or a presynaptic action potential.
Identifier: GO:0061670
Synonyms: stimulus-dependant neurotransmitter secretion
Parent terms: is a neurotransmitter secretion
Aspect: biological process
Evidence codes: IEA electronic annotation

Genes annotated directly (1):
- RAB3A (RAB3A, member RAS oncogene family): involved in, IEA
